Therapeutic Target Database, patented-recorded target

Drugs by highest clinical status
Patented: PMID25470667-Compound-GO-CoA-Tat (inhibitor)

Function: Can use a variety of fatty acids as substrates including octanoic acid, decanoic acid and tetradecanoic acid. Mediates the octanoylation of ghrelin at 'Ser-3'.
EC number: EC 2.3.1.-
Class: Acyltransferase
Synonyms: Oacyltransferase domaincontaining protein 4; OACT4; O-acyltransferase domain-containing protein 4; Membranebound Oacyltransferase domaincontaining protein 4; Membrane-bound O-acyltransferase domain-containing protein 4; Ghrelin Oacyltransferase; Ghrelin O-acyltransferase; FKSG89
Gene: MBOAT4
Target: Ghrelin O acyltransferase (GOAT)
